autosomal recessive dyskeratosis congenita 3
Xenopus laevis, Alliance of Genome Resources disease annotations

A dyskeratosis congenita that has material basis in an autosomal recessive mutation of the WRAP53 gene on chromosome 17p13.1.

Identifier: DOID:0070019
Synonyms: DKCB3; WRAP53-RELATED CONDITION
Parent terms: is a Autosomal Recessive Dyskeratosis Congenita
Evidence codes: IEA electronic annotation

Associated genes (1):
- wrap53.L (WD repeat containing, antisense to TP53 L homeolog): implicated via orthology, IEA based on WRAP53 (Hsa)
